Gene set: hsa-miR-3647-5p
Species: Homo sapiens
Database: Harmonizome dataset TargetScan Predicted Conserved microRNA Targets
Link: http://www.targetscan.org/cgi-bin/targetscan/vert_70/targetscan.cgi?mirg=hsa-miR-3647-5p
Set type: microRNA
Association: target gene-microRNA associations predicted using conserved miRNA seed sequences
Measurement: association by computational motif search

Genes (205):
SLC25A26, FANCM, TMED2, CACNA2D2, SLC2A12, WNK3, CNOT7, SMIM18, E2F3, ACOT13, JMJD1C, KCNN2, VAMP4, MYB, SPOPL, LCORL, SPARCL1, APBB2, MLANA, DDX3X, DYNAP, SOSTDC1, CAMK2D, CPA4, SLC4A5,
IER5L, NT5C1B, SATB2, LRP8, LRTOMT, ASF1B, PROX1, IL20RB, GALC, CDC23, EDNRB, LRRC57, IRX2, IGSF3, RABGAP1, PHB1, GLB1, SERBP1, BRWD3, GFPT1, TRPC1, SPTLC3, PLN, HCN1, HMGN2,
ADARB2, BSDC1, WIPI2, FGF14, CAMSAP2, PCGF3, RAD23B, SERPINE1, ESR1, HEPHL1, MTCP1, CCDC186, SOX4, FBXO32, DCBLD2, CENPO, PICALM, RBIS, SFXN5, TRAF3, RPA1, OST4, SOX5, PRRG1, LIFR,
CHST11, ZBTB34, NT5C2, CDH2, DMRT3, KMT2C, GNG4, DTHD1, TARDBP, CLTC, CACNG7, STAG3L4, ZPLD1, BAZ1B, NHLH2, ARHGEF26, ENY2, NASP, CTBP2, MEX3D, EIF2S1, ZNF148, UQCRB, LHX3, ERO1B,
MIEF1, GJA3, GABRB1, DDN, MAPK14, MBNL2, MRI1, BCL11A, FAM76B, PAN3, SRGAP2, NLK, ANGPT2, LRRTM2, KIAA1549, QKI, B4GALNT1, METTL8, MAML3, ZHX3, PPP2R5E, UBE2H, SYT1, CBLL1, PKD2,
ZNF106, MIER3, ROBO2, MIPOL1, EPHA5, SMCO4, YY1, FIGN, ATP2B1, CPEB4, NFYC, FMNL3, FXYD6, GNAI3, ZCCHC3, SLC40A1, GTPBP2, CPEB2, PIP4P1, CCNT2, FZD7, NECAB1, KLF12, MAPT, MECP2,
NWD1, CXCL12, C1orf122, CMTM4, DCX, TBCEL, NOTCH3, ARHGAP5, MAN2A2, NFYB, SIK2, TBC1D30, GRM5, CORO2A, RASGEF1A, USP47, TMEM64, PTGFR, VPS53, AEBP2, TRIB2, TXLNA, ZRANB1, NOVA1, TNFRSF19,
UNC5D, MIER2, KMT2A, FOXK1, SS18L1, SYT13, AMOTL1, ARID1B, MARCHF3, MSRB3, ERCC4, RRAGD, PTPN3, TMEM135, RICTOR, MCTP2, IGF1, KCNN3, PAPPA, H6PD, SHISA9, AMER1, SHC3, L2HGDH, TNRC6B,
SLC24A2, SHISA7, ACVR1B, PURB, SHANK2
